popliteal pterygium syndrome
Mus musculus, Rat Genome Database disease ontology annotations

A syndrome characterized by abnormal development of the face, skin and genitals. Clinical expressions of the disease include cleft lip, with or without cleft palate, contractures of the lower extremities, abnormal external genitalia, syndactyly of fingers and/or toes, and a pyramidal skin fold over the hallux nail. It has material basis in mutations in the IRF6 gene on chromosome 1.

Identifier: DOID:0060055
Synonyms: cleft lip-palate, paramedian mucous cysts of the lower lip, popliteal pterygium, digital and genital anomalies; facio-genito-popliteal syndrome; faciogenitopopliteal syndrome; popliteal web syndrome; PPS
Parent terms: is a autosomal dominant disease; is a syndactyly; is a cleft palate; is a Urogenital Abnormalities; is a Lower Extremity Deformities, Congenital; is a Eye Abnormalities; is a cleft lip
Child terms with annotated genes: Bartsocas-Papas Syndrome 1 (1); Bartsocas-Papas Syndrome 2 (1)
Evidence codes: IAGP association of genotype and phenotype; ISO sequence orthology

Genes annotated directly (2):
- Ripk4 (receptor-interacting serine-threonine kinase 4): IAGP from MouseDO
- Irf6 (interferon regulatory factor 6): IAGP from MouseDO; ISO from CTD; ISO from OMIM; 1 more

Further genes annotated to more specific terms (1):
Chuk
